Organism: Drosophila melanogaster
Source: Alliance of Genome Resources disease annotations
Evidence codes: IEA electronic annotation

Associated genes (1):
- KCNQ (KCNQ potassium channel): implicated, CEA (P{TRiP.HMS06026}unspecified) PMID:38880853 | implicated via orthology, IEA based on KCNQ2 (Hsa), Kcnq2 (Mmu)

Disease: developmental and epileptic encephalopathy 7
A developmental and epileptic encephalopathy characterized by infantile onset of refractory seizures, delayed neurological development, and persistent neurologic abnormalities that has material basis in heterozygous mutation in the KCNQ2 gene on chromosome 20q13.
Identifier: DOID:0080462
Synonyms: DEE7; early infantile epileptic encephalopathy 7; EIEE7; KCNQ2-related epileptic encephalopathy; KCNQ2-related neonatal epileptic encephalopathy
Parent terms: is a early infantile epileptic encephalopathy; is a autosomal dominant disease; is a developmental and epileptic encephalopathy
